Organism: Escherichia coli K-12 MG1655
Source: iModulonDB, dataset precise1k
Method: independent component analysis of an RNA expression compendium
Expression variance explained: 0.24%

Member genes:
- cdaR (b0162): DNA-binding transcriptional activator CdaR [Transcription]
- yeaE (b1781): methylglyoxal reductase YeaE [Function unknown]
- dmlA (b1800): D-malate/3-isopropylmalate dehydrogenase (decarboxylating) [Energy production and conversion]
- ygbJ (b2736): putative L-threonate dehydrogenase [Lipid transport and metabolism]
- ygbK (b2737): putative 3-oxo-tetronate kinase YgbK [Function unknown]
- ygbL (b2738): putative 3-oxo-tetronate 4-phosphate decarboxylase YgbL [Carbohydrate transport and metabolism]
- gudD (b2787): D-glucarate dehydratase [Cell wall/membrane/envelope biogenesis]
- gudX (b2788): glucarate dehydratase-related protein [Cell wall/membrane/envelope biogenesis]
- gudP (b2789): galactarate/glucarate/glycerate transporter GudP [Inorganic ion transport and metabolism]
- garK (b3124): glycerate 2-kinase 1 [Carbohydrate transport and metabolism]
- garR (b3125): tartronate semialdehyde reductase [Lipid transport and metabolism]
- garL (b3126): alpha-dehydro-beta-deoxy-D-glucarate aldolase [Carbohydrate transport and metabolism]
- garP (b3127): galactarate/glucarate/glycerate transporter GarP [Inorganic ion transport and metabolism]
- garD (b3128): galactarate dehydratase [Amino acid transport and metabolism]

iModulon: Sugar Diacid iModulon
Regulator: CdaR
Function: Transport and catabolism of carbohydrate diacids (galacatarate and glucarate)
Category: Uncharacterized
Overlap with the known regulon: precision 64%, recall 100%
